proton-transporting ATP synthase complex assembly
Candida dubliniensis CD36, Gene Ontology annotations

The aggregation, arrangement and bonding together of a proton-transporting ATP synthase (also known as F-type ATPase), a two-sector ATPase found in the inner membrane of mitochondria and chloroplasts, and in bacterial plasma membranes.

Identifier: GO:0043461
Synonyms: F-type ATPase complex assembly
Parent terms: is a proton-transporting two-sector ATPase complex assembly
Aspect: biological process
Evidence codes: IEA electronic annotation

Genes annotated directly (1):
- CD36_02140 (ATP synthase complex assembly protein): acts upstream of or within, IEA
